Organism: Macaca mulatta
Source: Gene Ontology annotations
Aspect: biological process
Evidence codes: IBA biological aspect of ancestor; IEA electronic annotation

Genes annotated directly (5):
- DNAJC2 (DnaJ heat shock protein family (Hsp40) member C2): involved in, IEA
- GATC (glutamyl-tRNA amidotransferase subunit C): involved in, IEA
- LOC712203: involved in, IBA
- RPS5 (ribosomal protein S5): involved in, IEA
- YRDC (yrdC N6-threonylcarbamoyltransferase domain containing): involved in, IBA

Further genes annotated to more specific terms (12):
AARS1, AARS2, DTD1, DTD2, F7G164, IARS1, IARS2, LARS1, LARS2, LOC718926, VARS1, VARS2

GO term: regulation of translational fidelity
Any process that modulates the ability of the translational apparatus to interpret the genetic code.
Identifier: GO:0006450
Synonyms: regulation of translational accuracy
Parent terms: is a regulation of biological quality
Child terms with annotated genes: aminoacyl-tRNA metabolism involved in translational fidelity (13); regulation of cytoplasmic translational fidelity (1)
